Organism: Mus musculus (genes given as human orthologs)
Source: Harmonizome dataset MPO Gene-Phenotype Associations
Set type: phenotype
Association: gene-phenotype associations from phenotyping studies of knockout mice
Measurement: association by various assays depending on phenotype

Genes (6):
CFL1, DLL1, DLL3, FBXW7, MESP2, PAX3

Gene list: abnormal somite border morphology
any structural anomaly of the anatomical surface separating somites; somite formation requires the physical separation of somitic tissue from the initially continuous presomitic mesoderm (PSM), coalescence of cells in the forming somite, and the establishment of a stable border between the somite and the PSM; when a somite forms in the anterior end of the PSM, an intersomitic boundary (also called a fissure, gap, or cleft) emerges, and it is rapidly followed by a mesenchymal-to-epithelial transition of cells that face a forming gap (Mammalian Phenotype Ontology, MP_0012728)
Link: http://www.informatics.jax.org/searches/Phat.cgi?id=MP:0012728
